negative regulation of T cell proliferation
Danio rerio, Gene Ontology annotations

Any process that stops, prevents or reduces the rate or extent of T cell proliferation.

Identifier: GO:0042130
Synonyms: down regulation of T cell proliferation; down-regulation of T cell proliferation; downregulation of T cell proliferation; negative regulation of T lymphocyte proliferation; negative regulation of T-cell proliferation; negative regulation of T-lymphocyte proliferation
Parent terms: is a regulation of T cell proliferation; is a negative regulation of lymphocyte proliferation; is a negative regulation of T cell activation
Regulates: negatively regulates T cell proliferation
Child terms with annotated genes: negative regulation of alpha-beta T cell proliferation (1)
Aspect: biological process
Evidence codes: IBA biological aspect of ancestor

Genes annotated directly (1):
- arg1 (arginase 1): involved in, IBA

Further genes annotated to more specific terms (1):
zgc:153759
